Organism: Aspergillus nidulans FGSC A4
Source: Gene Ontology annotations
Aspect: molecular function
Evidence codes: IEA electronic annotation

Genes annotated directly (1):
- ANIA_05959: enables, IEA

GO term: prephenate dehydrogenase (NADP+) activity
Catalysis of the reaction: NADP+ + prephenate = (4-hydroxyphenyl)pyruvate + CO2 + NADPH.
Identifier: GO:0004665
Parent terms: is a oxidoreductase activity, acting on the CH-CH group of donors, NAD or NADP as acceptor
